phosphatidylinositol 3-kinase binding
Mus musculus, Gene Ontology annotations

Binding to a phosphatidylinositol 3-kinase, any enzyme that catalyzes the addition of a phosphate group to an inositol lipid at the 3' position of the inositol ring.

Identifier: GO:0043548
Synonyms: phosphoinositide 3-kinase binding; PI3K binding
Parent terms: is a protein binding
Child terms with annotated genes: phosphatidylinositol 3-kinase regulatory subunit binding (15); phosphatidylinositol 3-kinase catalytic subunit binding (3)
Aspect: molecular function
Evidence codes: IBA biological aspect of ancestor; IDA direct assay; IEA electronic annotation; ISO sequence orthology; ISS sequence or structural similarity

Genes annotated directly (14):
- Becn1 (beclin 1, autophagy related): enables, IBA; IEA; ISO
- Becn2 (beclin 2): enables, IBA
- Coro1a (coronin, actin binding protein 1A): enables, IEA; ISO
- Dab2ip (disabled 2 interacting protein): enables, ISS; IEA; ISO
- Flt3 (FMS-like tyrosine kinase 3): enables, IDA PMID:8183574
- Hcst (hematopoietic cell signal transducer): enables, IEA; ISO
- Igf1r (insulin-like growth factor I receptor): enables, IEA; ISS; ISO
- Insr (insulin receptor): enables, IEA; ISS; ISO
- Insrr (insulin receptor-related receptor): enables, IEA
- Irs1 (insulin receptor substrate 1): enables, IDA (occurs in adipocyte) PMID:11375348; ISS; ISO; IEA
- Irs2 (insulin receptor substrate 2): enables, IDA (occurs in adipocyte) PMID:11375348; ISO; IEA
- Irs3 (insulin receptor substrate 3): enables, IDA (occurs in adipocyte) PMID:11375348
- Lck (lck proto-oncogene, Src family tyrosine kinase): enables, IEA; ISO
- Tyro3 (TYRO3 protein tyrosine kinase 3): enables, ISS; ISO; IEA

Genes annotated directly: enables, ISO; IEA (6):
Calm1 Calm2 Calm3 Fyn Jak2 Rasd2

Genes annotated directly: enables, ISO (8):
Atp1a1, Axl, Dab1, Met, Pdgfra, Pdgfrb, Ptk2, Tlr4

Further genes annotated to more specific terms (15):
Cbl, Cd2ap, Dnm2, Esr1, Fbxl2, Foxm1, Gsn, Nlrc3, Pik3ap1, Pik3r1, Pik3r2, Ptpn13, Sack1a, Sack1b, Xbp1
